RHOA (Homo sapiens): relations recorded in curated interaction databases (part 1 of 2)

RHOA interacts with AAAS (BioGRID) [PMID 31871319]; AAMP (BioGRID) [PMID 34901393]; ABCB7 (BioGRID) [PMID 31871319]; ABCC1 (BioGRID) [PMID 31871319]; ABCC5 (BioGRID) [PMID 31871319]; ABCD1 (BioGRID) [PMID 31871319]; ABCD3 (BioGRID) [PMID 31871319]; ABCE1 (BioGRID) [PMID 31871319]; ABR (BioGRID) [PMID 31871319]; ACAT1 (IntAct) [PMID 34591642]; ACBD3 (BioGRID) [PMID 31871319]; ACBD5 (BioGRID) [PMID 31871319]; ACE2 (BioGRID) [PMID 34709727]; ACOT1 (BioGRID) [PMID 31871319]; ACOT9 (BioGRID) [PMID 31871319]; ACP1 (IntAct) [PMID 34591642]; ACSL3 (BioGRID) [PMID 31871319]; ACSL4 (BioGRID) [PMID 31871319]; ACTA2 (BioGRID) [PMID 31871319]; ACTC1 (BioGRID) [PMID 31871319]; ADCY9 (BioGRID) [PMID 31871319]; ADD3 (BioGRID) [PMID 31871319]; ADGRE5 (BioGRID) [PMID 31871319]; ADGRG6 (BioGRID) [PMID 31871319]; ADGRL1 (BioGRID) [PMID 31871319].
RHOA interacts with ADGRL2 (BioGRID) [PMID 31871319]; ADIPOR1 (BioGRID) [PMID 31871319]; AFG3L2 (BioGRID) [PMID 31871319]; AGAP1 (BioGRID) [PMID 22453919]; AGAP2 (BioGRID) [PMID 22453919]; AGER (IntAct) [PMID 19944695]; AGPAT1 (BioGRID) [PMID 31871319, 33961781]; AGPAT5 (IntAct/BioGRID) [PMID 31980649]; AHCYL1 (BioGRID) [PMID 31871319]; AK9 (IntAct/BioGRID) [PMID 28514442, 33961781]; AKAP1 (BioGRID) [PMID 31871319]; AKAP12 (BioGRID) [PMID 31871319]; AKAP13 (IntAct/BioGRID/HPRD) [PMID 11696353, 12423633, 19696020, 31871319, 32203420, 34591642]; AKAP5 (BioGRID) [PMID 31871319]; AKAP8 (BioGRID) [PMID 35271311]; ALDH1B1 (BioGRID) [PMID 31871319]; ALDH3A2 (BioGRID) [PMID 31871319]; ALG5 (BioGRID) [PMID 31871319]; ANK3 (BioGRID) [PMID 31871319]; ANKLE2 (BioGRID) [PMID 31871319]; ANKRD13A (IntAct) [PMID 34591642]; ANKRD16 (BioGRID) [PMID 33961781]; ANKRD26 (BioGRID) [PMID 31871319]; ANKS1B (IntAct/BioGRID) [PMID 32296183]; ANLN (BioGRID) [PMID 25959226, 31871319].
RHOA interacts with ANO6 (BioGRID) [PMID 31871319]; ANTXR1 (BioGRID) [PMID 31871319]; ANXA2 (BioGRID) [PMID 31871319]; AP2A2 (BioGRID) [PMID 31871319]; APP (IntAct) [PMID 32814053]; ARAP2 (BioGRID) [PMID 32203420]; ARFGAP3 (BioGRID) [PMID 31871319]; ARFIP1 (BioGRID) [PMID 31871319]; ARHGAP1 (BIND/IntAct/BioGRID/HPRD) [PMID 9338791, 9407060, 9535855, 9548756, 11927263, 14749388 and 4 more]; ARHGAP10 (BioGRID) [PMID 11432776, 32203420]; ARHGAP11A (BioGRID) [PMID 32203420]; ARHGAP11B (BioGRID) [PMID 32203420]; ARHGAP19 (BioGRID) [PMID 32203420]; ARHGAP20 (BioGRID) [PMID 32203420]; ARHGAP21 (BIND/BioGRID/HPRD) [PMID 15793564, 31871319, 32203420]; ARHGAP22 (BioGRID) [PMID 32203420]; ARHGAP23 (BioGRID) [PMID 32203420]; ARHGAP26 (BioGRID) [PMID 11432776, 32203420]; ARHGAP29 (BioGRID) [PMID 31871319, 32203420]; ARHGAP31 (BioGRID) [PMID 32203420]; ARHGAP32 (BioGRID) [PMID 12446789, 12454018, 12857875, 31871319]; ARHGAP35 (IntAct/BioGRID) [PMID 9535855, 9548756, 15102857, 31623230, 32203420]; ARHGAP39 (BioGRID) [PMID 31871319]; ARHGAP40 (BioGRID) [PMID 32203420]; ARHGAP45 (IntAct) [PMID 24086303].
RHOA interacts with ARHGAP5 (BioGRID/HPRD) [PMID 9407060, 12842009, 31871319, 32203420]; ARHGAP8 (BIND/HPRD) [PMID 12944407]; ARHGDIA (BIND/IntAct/BioGRID/HPRD) [PMID 9194563, 9490022, 10489445, 11149925, 11368848, 14749388 and 10 more]; ARHGDIB (BioGRID/HPRD) [PMID 9799233, 26344197]; ARHGDIG (BioGRID/HPRD) [PMID 9113980, 26344197]; ARHGEF1 (IntAct/BioGRID) [PMID 12748184, 28514442, 31871319, 32203420, 33961781, 34591642]; ARHGEF10 (BioGRID) [PMID 32203420]; ARHGEF11 (BIND/IntAct/DIP/BioGRID/HPRD) [PMID 10526156, 15530360, 20300064, 21988832, 28514442, 31871319 and 3 more]; ARHGEF12 (BIND/IntAct/BioGRID/HPRD) [PMID 11373293, 15331592, 15364580, 20300064, 23405219, 28514442 and 4 more]; ARHGEF15 (BioGRID) [PMID 32203420]; ARHGEF17 (BioGRID) [PMID 31871319, 32203420]; ARHGEF18 (IntAct/BioGRID/HPRD) [PMID 11085924, 34591642]; ARHGEF19 (IntAct/BioGRID) [PMID 18256687, 32203420]; ARHGEF2 (IntAct/BioGRID) [PMID 9857026, 22072711, 28514442, 31871319, 32296183, 33961781 and 1 more]; ARHGEF25 (BioGRID/HPRD) [PMID 15069594, 32203420]; ARHGEF26 (BioGRID) [PMID 31871319]; ARHGEF28 (BioGRID/HPRD) [PMID 9199174, 32203420]; ARHGEF3 (BioGRID/HPRD) [PMID 12221096]; ARHGEF4 (BioGRID/HPRD) [PMID 10947987, 32203420]; ARHGEF5 (IntAct/BioGRID) [PMID 12006984, 31871319, 32203420, 34591642]; ARL13B (BioGRID) [PMID 31871319]; ARL16 (BioGRID) [PMID 33961781]; ARL6IP5 (BioGRID) [PMID 31871319]; ARL8B (BioGRID) [PMID 31871319]; ARMCX3 (BioGRID) [PMID 31871319].
RHOA interacts with ATAD1 (BioGRID) [PMID 31871319]; ATAD2 (BioGRID) [PMID 31871319]; ATAD3A (IntAct/BioGRID) [PMID 31871319, 31980649]; ATG16L1 (BioGRID) [PMID 30196744]; ATG9A (BioGRID) [PMID 31871319]; ATL2 (BioGRID) [PMID 31871319]; ATL3 (BioGRID) [PMID 31871319]; ATP11A (BioGRID) [PMID 31871319]; ATP13A1 (BioGRID) [PMID 31871319]; ATP13A3 (BioGRID) [PMID 31871319]; ATP1A1 (IntAct/BioGRID) [PMID 31871319, 31980649, 35681168]; ATP1B3 (BioGRID) [PMID 31871319]; ATP2A2 (IntAct/BioGRID) [PMID 31871319, 31980649]; ATP2B1 (BioGRID) [PMID 31871319]; ATP2C1 (BioGRID) [PMID 31871319]; ATP5F1C (BioGRID) [PMID 31871319]; ATP5MF-PTCD1 (BioGRID) [PMID 31871319]; ATP5MG (BioGRID) [PMID 31871319]; ATP6AP1 (BioGRID) [PMID 31871319]; ATP6AP2 (IntAct/BioGRID) [PMID 26496610, 31871319]; ATP6V0A1 (BioGRID) [PMID 31871319]; ATP6V0A2 (BioGRID) [PMID 31871319]; ATP6V1F (BioGRID) [PMID 31871319]; ATP7A (BioGRID) [PMID 31871319]; AUP1 (BioGRID) [PMID 31871319].
RHOA interacts with AURKB (BioGRID) [PMID 31871319]; B2M (BioGRID) [PMID 31871319]; BAIAP2 (BioGRID/HPRD) [PMID 9857026, 11157984, 31871319]; BAIAP2L1 (BioGRID) [PMID 31871319]; BAP1 (BioGRID) [PMID 35446349]; BASP1 (BioGRID) [PMID 31871319]; BAZ1A (IntAct/BioGRID) [PMID 26496610]; BCAP31 (BioGRID) [PMID 31871319]; BCR (BioGRID) [PMID 9535855, 31871319]; BET1 (BioGRID) [PMID 31871319]; BID (IntAct/BioGRID) [PMID 15659383, 25241761]; BIRC2 (BioGRID) [PMID 24276241]; BIRC3 (BioGRID) [PMID 30948266]; BLTP1 (BioGRID) [PMID 31871319]; BLTP3B (BioGRID) [PMID 31871319]; BLVRA (BioGRID) [PMID 31871319]; BMAL1 (BioGRID) [PMID 30287810]; BMPR1A (BioGRID) [PMID 31871319]; BMPR2 (BioGRID) [PMID 31871319]; BNIP1 (BioGRID) [PMID 31871319]; BRAF (BioGRID) [PMID 31871319]; BRIX1 (BioGRID) [PMID 31871319]; BRK1 (BioGRID) [PMID 31871319]; BSG (BioGRID) [PMID 31871319, 34709727]; BTN3A2 (BioGRID) [PMID 31871319].
RHOA interacts with BZW1 (BioGRID) [PMID 31871319]; C1QBP (BioGRID) [PMID 31871319]; C1orf198 (IntAct/BioGRID) [PMID 31871319, 34591642]; C2CD2 (BioGRID) [PMID 31871319]; C2CD5 (BioGRID) [PMID 31871319]; C9orf72 (BioGRID) [PMID 31871319]; CAD (IntAct/BioGRID) [PMID 31980649]; CAMLG (BioGRID) [PMID 31871319]; CANX (BioGRID) [PMID 31871319]; CASP10 (BioGRID) [PMID 15659383]; CASP8 (BioGRID) [PMID 15659383]; CAV1 (BIND/BioGRID/HPRD) [PMID 9647788, 18434385, 20460433, 31871319]; CAVIN1 (BioGRID) [PMID 31871319]; CBARP (BioGRID) [PMID 31871319]; CBY1 (BioGRID) [PMID 33961781]; CCDC115 (BioGRID) [PMID 31871319]; CCDC28A (BioGRID) [PMID 31871319]; CCDC47 (BioGRID) [PMID 31871319]; CCDC8 (BioGRID) [PMID 31871319]; CCDC85C (BioGRID) [PMID 31871319]; CCDC88A (BioGRID) [PMID 31871319]; CCDC88C (BioGRID) [PMID 31871319]; CCM2 (BioGRID) [PMID 31623230]; CCN1 (BioGRID) [PMID 31871319]; CCR1 (BioGRID) [PMID 33961781].
RHOA interacts with CD44 (BioGRID) [PMID 31871319]; CD69 (BioGRID) [PMID 33961781]; CD99 (BioGRID) [PMID 31871319]; CDC34 (BioGRID) [PMID 29564676]; CDC42 (BioGRID) [PMID 31871319]; CDC42BPA (BioGRID) [PMID 31871319]; CDC42BPB (BioGRID) [PMID 31871319]; CDC42EP1 (BioGRID) [PMID 31871319]; CDC42EP4 (BioGRID) [PMID 31871319]; CDCA3 (BioGRID) [PMID 31871319]; CDH1 (IntAct/BioGRID) [PMID 31980649]; CDH3 (IntAct/BioGRID) [PMID 31980649]; CDK5 (BioGRID) [PMID 31871319]; CDK5RAP3 (BioGRID) [PMID 31871319]; CDKAL1 (BioGRID) [PMID 31871319]; CDKN1B (IntAct/DIP/BioGRID) [PMID 19470470, 23333463]; CDKN2A (BioGRID) [PMID 31871319]; CEMIP2 (BioGRID) [PMID 31871319]; CENPM (BioGRID) [PMID 33961781]; CEP43 (BioGRID) [PMID 33961781]; CEP55 (BioGRID) [PMID 31871319]; CEP89 (BioGRID) [PMID 31871319]; CERS2 (BioGRID) [PMID 31871319]; CFTR (IntAct) [PMID 26618866, 36012204]; CHCHD3 (BioGRID) [PMID 31871319].
RHOA interacts with CHORDC1 (IntAct) [PMID 34591642]; CHP1 (IntAct/BioGRID) [PMID 31980649]; CHPF (IntAct/BioGRID) [PMID 31980649]; CISD1 (BioGRID) [PMID 31871319]; CISD2 (BioGRID) [PMID 31871319]; CIT (BioGRID/HPRD) [PMID 8543060, 12773565, 31871319]; CKAP4 (BioGRID) [PMID 31871319]; CLCC1 (BioGRID) [PMID 31871319]; CLCN7 (BioGRID) [PMID 31871319]; CLDND1 (BioGRID) [PMID 31871319]; CLEC16A (BioGRID) [PMID 36538041]; CLIP1 (BioGRID) [PMID 35271311]; CLK3 (BioGRID) [PMID 31871319]; CLNS1A (BioGRID) [PMID 22939629]; CLOCK (BioGRID) [PMID 30287810]; CLPB (BioGRID) [PMID 31871319]; CLTC (BioGRID) [PMID 31871319]; CMPK1 (BioGRID) [PMID 31871319]; CNIH4 (BioGRID) [PMID 31871319]; CNKSR1 (BIND/IntAct/BioGRID/HPRD) [PMID 14749388, 15670823]; CNNM3 (BioGRID) [PMID 31871319]; CNP (BioGRID) [PMID 31871319]; CNTNAP1 (HPRD) [PMID 9407060]; COG5 (BIND) [PMID 15834426]; COMMD10 (BioGRID) [PMID 35271311].
RHOA interacts with COX15 (IntAct/BioGRID) [PMID 29128334]; COX4I1 (IntAct/BioGRID) [PMID 31980649]; COX5A (IntAct/BioGRID) [PMID 31980649]; COX7A2 (IntAct/BioGRID) [PMID 31980649]; CPD (BioGRID) [PMID 31871319]; CPNE8 (BioGRID) [PMID 31871319]; CPT1A (BioGRID) [PMID 22939629, 31871319]; CRIM1 (BioGRID) [PMID 31871319]; CSE1L (BioGRID) [PMID 31871319]; CSGALNACT2 (BioGRID) [PMID 33961781]; CSNK1G3 (BioGRID) [PMID 31871319]; CTDSP1 (BioGRID) [PMID 31871319]; CTNNA1 (IntAct/BioGRID) [PMID 31980649]; CTNNA2 (IntAct/BioGRID) [PMID 31980649]; CTNNB1 (IntAct/BioGRID) [PMID 31871319, 31980649]; CTNND1 (BioGRID) [PMID 31871319]; CTSA (IntAct/BioGRID) [PMID 28514442, 31871319, 33961781, 34591642]; CTSL (BioGRID) [PMID 34709727]; CUL3 (BioGRID) [PMID 19782033, 28499918, 30287810]; CXADR (BioGRID) [PMID 31871319]; CXCR4 (BioGRID) [PMID 31871319]; CYB5A (BioGRID) [PMID 31871319]; CYB5B (BioGRID) [PMID 31871319]; CYBA (BioGRID) [PMID 31871319]; CYC1 (BioGRID) [PMID 31871319].
RHOA interacts with CYFIP1 (BioGRID) [PMID 31871319]; CYFIP2 (BioGRID) [PMID 31871319]; CYP51A1 (BioGRID) [PMID 31871319]; DAAM1 (IntAct/DIP/BioGRID/HPRD) [PMID 11779461, 18162551, 18218625, 25241761, 28514442, 31871319 and 2 more]; DAB2 (BioGRID) [PMID 31871319]; DAG1 (BioGRID) [PMID 31871319]; DARS2 (BioGRID) [PMID 31871319]; DCBLD1 (BioGRID) [PMID 31871319]; DCUN1D1 (BioGRID) [PMID 25411243]; DDOST (BioGRID) [PMID 31871319]; DDRGK1 (BioGRID) [PMID 31871319]; DDX1 (BioGRID) [PMID 22939629]; DDX18 (BioGRID) [PMID 31871319]; DDX27 (BioGRID) [PMID 31871319]; DDX31 (BioGRID) [PMID 31871319]; DDX47 (BioGRID) [PMID 31871319]; DDX50 (BioGRID) [PMID 31871319]; DDX52 (BioGRID) [PMID 31871319]; DDX54 (BioGRID) [PMID 31871319]; DDX56 (BioGRID) [PMID 31871319]; DEF6 (BIND/BioGRID) [PMID 15023524]; DEPDC1B (BioGRID) [PMID 31871319]; DERL1 (BioGRID) [PMID 31871319]; DERL2 (BioGRID) [PMID 31871319]; DGKD (BioGRID) [PMID 31871319].
RHOA interacts with DGKH (BioGRID) [PMID 31871319]; DGKQ (BioGRID/HPRD) [PMID 10066731]; DHCR24 (BioGRID) [PMID 31871319]; DHCR7 (BioGRID) [PMID 31871319]; DHRS7B (BioGRID) [PMID 31871319]; DHX30 (BioGRID) [PMID 31871319]; DHX37 (BioGRID) [PMID 31871319]; DIAPH1 (IntAct/BioGRID/HPRD) [PMID 12773565, 16109481, 18218625, 31871319]; DIAPH2 (BioGRID) [PMID 31871319]; DIAPH3 (BioGRID) [PMID 15085137, 31871319]; DIRAS3 (BioGRID) [PMID 26186194]; DLC1 (BioGRID) [PMID 32203420]; DLG1 (BioGRID) [PMID 31871319]; DLG3 (BioGRID) [PMID 31871319]; DLG5 (BioGRID) [PMID 31871319]; DLST (IntAct/BioGRID) [PMID 29128334]; DNAJA1 (IntAct/BioGRID) [PMID 31980649]; DNAJC1 (BioGRID) [PMID 31871319]; DNAJC10 (BioGRID) [PMID 31871319]; DNAL1 (IntAct/BioGRID) [PMID 28514442, 33961781]; DNM2 (BioGRID) [PMID 31871319]; DOCK7 (HPRD) [PMID 12432077]; DPM1 (BioGRID) [PMID 31871319]; DSC2 (BioGRID) [PMID 31871319]; DSC3 (BioGRID) [PMID 31871319].
RHOA interacts with DSG2 (BioGRID) [PMID 31871319]; DVL2 (HPRD) [PMID 12533515]; DZIP1L (BioGRID) [PMID 9535835]; ECT2 (BioGRID) [PMID 31871319]; EFNB1 (BioGRID) [PMID 31871319]; EFNB2 (BioGRID) [PMID 31871319]; EFR3A (BioGRID) [PMID 31871319]; EFR3B (BioGRID) [PMID 31871319]; EGFR (BioGRID) [PMID 31871319]; EGLN3 (BioGRID) [PMID 26972000]; EHBP1 (BioGRID) [PMID 31871319]; EHD2 (BioGRID) [PMID 31871319]; EIF2AK3 (BioGRID) [PMID 31871319]; EIF4A3 (IntAct/BioGRID) [PMID 31980649]; ELMOD1 (BioGRID) [PMID 33961781]; ELOB (IntAct/BioGRID) [PMID 31980649]; ELOVL2 (BioGRID) [PMID 31871319]; ELOVL5 (BioGRID) [PMID 31871319]; EMC1 (BioGRID) [PMID 31871319]; EMC10 (BioGRID) [PMID 31871319]; EMC2 (BioGRID) [PMID 27342126, 31871319]; EMC3 (BioGRID) [PMID 31871319]; EMC4 (BioGRID) [PMID 31871319]; EMC7 (BioGRID) [PMID 31871319]; EMC8 (BioGRID) [PMID 31871319].
RHOA interacts with EMD (BioGRID) [PMID 31871319]; EPB41L1 (BioGRID) [PMID 31871319]; EPB41L3 (BioGRID) [PMID 31871319]; EPB41L5 (BioGRID) [PMID 31871319]; EPHA2 (BioGRID) [PMID 31871319]; EPHA7 (BioGRID) [PMID 31871319]; EPHB4 (BioGRID) [PMID 31871319]; EPPK1 (BioGRID) [PMID 31871319]; ERAL1 (BioGRID) [PMID 31871319]; ERAP1 (BioGRID) [PMID 35831314]; ERBIN (BioGRID) [PMID 31871319]; ERGIC2 (BioGRID) [PMID 31871319]; ERLIN1 (IntAct/BioGRID) [PMID 31871319, 31980649]; ERLIN2 (IntAct/BioGRID) [PMID 31980649]; ESR1 (IntAct/BioGRID) [PMID 31527615]; ESYT1 (BioGRID) [PMID 31871319]; ESYT2 (BioGRID) [PMID 31871319]; ETF1 (BioGRID) [PMID 31871319]; ETFA (BioGRID) [PMID 31871319]; ETFB (BioGRID) [PMID 31871319]; EXD2 (BioGRID) [PMID 31871319]; EZR (BioGRID) [PMID 15659383]; FADD (IntAct/BioGRID) [PMID 15659383, 25241761]; FADS1 (BioGRID) [PMID 31871319]; FAF2 (BioGRID) [PMID 31871319].
RHOA interacts with FAM131B (BioGRID) [PMID 31871319]; FAM135A (BioGRID) [PMID 31871319]; FAM171A1 (BioGRID) [PMID 31871319]; FAM171B (BioGRID) [PMID 31871319]; FAM83B (BioGRID) [PMID 31871319]; FARP1 (BioGRID) [PMID 31871319]; FARSB (BioGRID) [PMID 31871319]; FAS (IntAct/BioGRID) [PMID 15659383, 25241761]; FASLG (BioGRID) [PMID 15659383]; FASTKD2 (BioGRID) [PMID 31871319]; FASTKD5 (BioGRID) [PMID 31871319]; FAT1 (IntAct/BioGRID) [PMID 31871319, 31980649]; FAT4 (BioGRID) [PMID 31871319]; FBL (BioGRID) [PMID 31871319]; FDFT1 (IntAct/BioGRID) [PMID 31980649]; FERMT2 (BioGRID) [PMID 31871319]; FGB (IntAct/BioGRID) [PMID 28514442, 33961781]; FIBP (BioGRID) [PMID 31871319]; FKBP8 (BioGRID) [PMID 31871319]; FLNA (HPRD) [PMID 10051605]; FLOT1 (BioGRID) [PMID 31871319]; FLOT2 (BioGRID) [PMID 31871319]; FLRT2 (BioGRID) [PMID 31871319]; FLVCR1 (BioGRID) [PMID 31871319]; FMN2 (BioGRID) [PMID 29659741, 31871319].
RHOA interacts with FMNL1 (BioGRID) [PMID 31871319]; FMNL2 (BioGRID) [PMID 31871319]; FMNL3 (BioGRID) [PMID 31871319]; FMO2 (BioGRID) [PMID 22242598]; FNDC3A (BioGRID) [PMID 31871319]; FRS2 (BioGRID) [PMID 31871319]; FRYL (BioGRID) [PMID 31871319]; FTSJ1 (BioGRID) [PMID 31871319]; FUBP3 (IntAct/BioGRID) [PMID 26496610]; FXR1 (BioGRID) [PMID 31871319]; FYN (BioGRID) [PMID 31871319]; FZD6 (BioGRID) [PMID 31871319]; GAB1 (BioGRID) [PMID 31871319]; GANAB (BioGRID) [PMID 31871319]; GCDH (BioGRID) [PMID 31871319]; GCN1 (IntAct/BioGRID) [PMID 31980649]; GDI1 (HPRD) [PMID 8491184]; GEMIN4 (IntAct/BioGRID) [PMID 31980649]; GHITM (BioGRID) [PMID 33961781]; GJA1 (BioGRID) [PMID 31871319]; GJC1 (BioGRID) [PMID 31871319]; GLB1 (IntAct/BioGRID) [PMID 28514442, 33961781, 34591642]; GLS (BioGRID) [PMID 31871319]; GLUD1 (BioGRID) [PMID 31871319]; GMIP (BioGRID) [PMID 32203420].
RHOA interacts with GNA11 (BioGRID) [PMID 31871319]; GNA13 (BioGRID) [PMID 31871319, 33961781]; GNAI2 (BioGRID) [PMID 31871319]; GNAS (BioGRID) [PMID 31871319]; GNB4 (BioGRID) [PMID 31871319]; GNS (BioGRID) [PMID 31871319]; GOLGA3 (BioGRID) [PMID 31871319]; GOLGA4 (BioGRID) [PMID 31871319]; GOLGA5 (BioGRID) [PMID 31871319]; GOLGB1 (BioGRID) [PMID 31871319]; GORASP2 (IntAct/BioGRID) [PMID 26344197, 31871319, 34591642]; GOSR2 (BioGRID) [PMID 31871319]; GP1BB (BioGRID) [PMID 33961781]; GPAT3 (BioGRID) [PMID 31871319]; GPAT4 (BioGRID) [PMID 31871319]; GPR89A (BioGRID) [PMID 31871319]; GPR89B (BioGRID) [PMID 31871319]; GPRC5A (BioGRID) [PMID 31871319]; GPRIN1 (BioGRID) [PMID 31871319]; GRAMD1A (BioGRID) [PMID 31871319]; GRAMD1B (BioGRID) [PMID 31871319]; GRAMD2B (BioGRID) [PMID 31871319]; GRSF1 (BioGRID) [PMID 31871319]; GRWD1 (BioGRID) [PMID 31871319]; GTPBP4 (BioGRID) [PMID 31871319].
RHOA interacts with HACD2 (BioGRID) [PMID 31871319]; HACD3 (BioGRID) [PMID 31871319]; HBB (BioGRID) [PMID 33961781]; HDAC7 (IntAct/BioGRID) [PMID 28514442, 33961781]; HDDC3 (BioGRID) [PMID 33961781]; HEATR1 (BioGRID) [PMID 31871319]; HK1 (BioGRID) [PMID 31871319]; HLA-A (BioGRID) [PMID 31871319]; HLA-B (IntAct/BioGRID) [PMID 17353931, 31871319]; HLA-C (BioGRID) [PMID 31871319]; HM13 (BioGRID) [PMID 31871319]; HMGB1 (BioGRID) [PMID 32203420]; HMGN2 (BioGRID) [PMID 31871319]; HMOX2 (BioGRID) [PMID 31871319]; HNRNPUL2 (BioGRID) [PMID 31871319]; HSD17B10 (IntAct/BioGRID) [PMID 29128334, 31871319]; HSD17B12 (BioGRID) [PMID 31871319]; HSDL2 (BioGRID) [PMID 31871319]; HSPA12A (BioGRID) [PMID 31871319]; HSPA1A (BioGRID/HPRD) [PMID 12490434, 31980649]; HSPA1B (BioGRID/HPRD) [PMID 12490434, 31980649]; HSPA2 (IntAct) [PMID 34591642]; HSPA4L (IntAct) [PMID 34591642]; HSPA6 (IntAct/BioGRID) [PMID 31980649]; HSPA7 (BioGRID) [PMID 12490434, 31980649].
RHOA interacts with HSPA8 (IntAct/BioGRID) [PMID 31980649]; HSPB1 (IntAct/BioGRID) [PMID 31980649]; HSPE1 (BioGRID) [PMID 31871319]; HTR1A (BioGRID) [PMID 17142836]; HTT (BioGRID) [PMID 31871319]; ICMT (BioGRID/HPRD) [PMID 9614111]; IDH2 (BioGRID) [PMID 31871319]; IFITM3 (BioGRID) [PMID 34709727]; IFNGR1 (BioGRID) [PMID 31871319]; IFT22 (BioGRID) [PMID 33961781]; IGF2R (BioGRID) [PMID 31871319]; IGSF3 (BioGRID) [PMID 31871319]; IKBKG (BioGRID) [PMID 24240172]; IKZF3 (IntAct/BioGRID) [PMID 25416956]; IL6ST (BioGRID) [PMID 31871319]; ILK (BioGRID) [PMID 31871319]; IMMT (BioGRID) [PMID 31871319]; IMPDH2 (BioGRID) [PMID 31871319]; INF2 (BioGRID) [PMID 31871319]; IPO11 (BioGRID) [PMID 31871319]; IPO4 (IntAct/BioGRID) [PMID 31871319, 31980649]; IPO9 (IntAct/BioGRID) [PMID 31871319, 31980649]; IQGAP1 (BioGRID) [PMID 31871319]; IQGAP3 (BioGRID) [PMID 31871319]; IRGC (IntAct/BioGRID) [PMID 28514442, 33961781].
RHOA interacts with IRS4 (BioGRID) [PMID 31871319]; ITCH (BioGRID) [PMID 31871319]; ITGA1 (BioGRID) [PMID 31871319]; ITGA2 (BioGRID) [PMID 31871319]; ITGA5 (BioGRID) [PMID 31871319]; ITGA6 (BioGRID) [PMID 31871319]; ITGAV (BioGRID) [PMID 31871319]; ITGB1 (BioGRID) [PMID 31871319]; ITGB8 (BioGRID) [PMID 31871319]; ITPR1 (BioGRID/HPRD) [PMID 12766172, 31871319]; ITPR2 (BioGRID) [PMID 31871319]; ITPR3 (BioGRID) [PMID 31871319]; JAK1 (BioGRID) [PMID 31871319]; JPH1 (BioGRID) [PMID 31871319]; JUP (IntAct/BioGRID) [PMID 31871319, 31980649]; KCNA2 (BIND/BioGRID/HPRD) [PMID 9635436]; KCNJ12 (BioGRID) [PMID 31871319]; KCTD13 (BioGRID) [PMID 19782033, 26100637]; KIAA0319L (BioGRID) [PMID 31871319]; KIAA1549 (BioGRID) [PMID 31871319]; KIDINS220 (BioGRID) [PMID 31871319]; KIF14 (BioGRID) [PMID 31586073, 31871319]; KIF22 (BioGRID) [PMID 31871319]; KIRREL1 (BioGRID) [PMID 31871319]; KLF16 (IntAct/BioGRID) [PMID 35140242].
RHOA interacts with KLF8 (IntAct/BioGRID) [PMID 35140242]; KLHL17 (BioGRID) [PMID 33961781]; KLHL20 (IntAct/BioGRID) [PMID 26186194, 28514442, 33961781]; KPNA1 (BioGRID) [PMID 31871319]; KRAS (IntAct/BioGRID) [PMID 27229929, 30194290, 31871319]; KRIT1 (BioGRID) [PMID 31871319]; KTN1 (BioGRID/HPRD) [PMID 8769096, 11162552, 11689693, 12773565, 31871319]; LAMTOR1 (BioGRID) [PMID 31871319]; LAMTOR2 (BioGRID) [PMID 31871319]; LAMTOR3 (BioGRID) [PMID 31871319]; LAMTOR5 (BioGRID) [PMID 31871319]; LBR (BioGRID) [PMID 31871319]; LDB3 (IntAct/BioGRID) [PMID 26186194, 28514442, 33961781]; LEMD3 (BioGRID) [PMID 31871319]; LETM1 (BioGRID) [PMID 31871319]; LGR4 (BioGRID) [PMID 31871319]; LIMA1 (IntAct/BioGRID) [PMID 26496610]; LLGL1 (BioGRID) [PMID 31871319]; LMAN1 (BioGRID) [PMID 31871319]; LMNB1 (BioGRID) [PMID 31871319]; LMNB2 (BioGRID) [PMID 31871319]; LNPEP (BioGRID) [PMID 31871319]; LONP1 (BioGRID) [PMID 31871319]; LPCAT1 (BioGRID) [PMID 31871319]; LPCAT2 (IntAct) [PMID 34591642].
RHOA interacts with LPL (BioGRID) [PMID 31871319]; LRP10 (BioGRID) [PMID 31871319]; LRP2 (BioGRID) [PMID 18426980, 31871319]; LRP5 (BioGRID) [PMID 31871319]; LRRC59 (BioGRID) [PMID 31871319]; LRRC8A (BioGRID) [PMID 31871319]; LRRC8D (BioGRID) [PMID 31871319]; LRRK2 (IntAct/BioGRID) [PMID 21454543, 31046837]; LSG1 (BioGRID) [PMID 31871319]; LSR (BioGRID) [PMID 31871319]; LTBR (BioGRID) [PMID 31871319]; LUC7L2 (BioGRID) [PMID 34133714]; LUM (IntAct/BioGRID) [PMID 28514442, 33961781]; LYN (BioGRID) [PMID 31871319]; MACF1 (BioGRID) [PMID 31871319]; MACO1 (BioGRID) [PMID 31871319]; MACROH2A1 (BioGRID) [PMID 31871319]; MAGI1 (BioGRID) [PMID 31871319]; MAGT1 (BioGRID) [PMID 31871319]; MAIP1 (IntAct/BioGRID) [PMID 31980649]; MAP1LC3B (BioGRID) [PMID 33545068]; MAP2K1 (BioGRID) [PMID 31871319]; MAP2K2 (IntAct/BioGRID) [PMID 31871319, 32707033]; MAP3K1 (BioGRID) [PMID 14581471, 21129722, 24135036, 35309143]; MAPK8 (IntAct/BioGRID) [PMID 15659383, 25241761].
RHOA interacts with MAPT (IntAct) [PMID 35063084]; MARCKS (BioGRID) [PMID 31871319]; MARCKSL1 (BioGRID) [PMID 31871319]; MARF1 (BioGRID) [PMID 35271311]; MARK2 (BioGRID) [PMID 22072711, 31871319]; MARK3 (BioGRID) [PMID 31871319]; MAVS (BioGRID) [PMID 31871319]; MBD5 (BioGRID) [PMID 26186194]; MBOAT7 (BioGRID) [PMID 31871319]; MCAM (BioGRID) [PMID 31871319]; MCF2 (IntAct/BioGRID/HPRD) [PMID 10854437, 32203420]; MCF2L (BIND/BioGRID/HPRD) [PMID 12006984, 32203420]; MCTP2 (BioGRID) [PMID 31871319]; MCU (BioGRID) [PMID 31871319]; MDM2 (BioGRID) [PMID 22907703]; MDN1 (BioGRID) [PMID 31871319]; MED20 (IntAct/BioGRID) [PMID 25281560]; MEST (BioGRID) [PMID 31871319]; MFAP3 (BioGRID) [PMID 31871319]; MFF (BioGRID) [PMID 31871319]; MFSD10 (BioGRID/HPRD) [PMID 9548756, 31871319]; MFSD11 (BioGRID) [PMID 33961781]; MFSD12 (BioGRID) [PMID 31871319]; MIA2 (BioGRID) [PMID 31871319]; MIA3 (BioGRID) [PMID 31871319].
RHOA interacts with MICALL1 (BioGRID) [PMID 31871319]; MKI67 (IntAct/BioGRID) [PMID 26949251]; MKRN2 (BioGRID) [PMID 32460013]; MLF2 (BioGRID) [PMID 31871319]; MMGT1 (BioGRID) [PMID 31871319]; MOB4 (BioGRID) [PMID 37536630]; MOSPD2 (BioGRID) [PMID 31871319]; MPHOSPH10 (BioGRID) [PMID 35271311]; MPP7 (BioGRID) [PMID 31871319]; MPRIP (IntAct/BioGRID/HPRD) [PMID 9199174, 14506264, 15545284, 31871319, 35831314]; MPV17 (BioGRID) [PMID 22939629, 31871319]; MPZL1 (BioGRID) [PMID 31871319]; MRC2 (BioGRID) [PMID 31871319]; MRPL16 (BioGRID) [PMID 31871319]; MRPL44 (BioGRID) [PMID 31871319]; MRPL50 (BioGRID) [PMID 31871319]; MRPS2 (BioGRID) [PMID 31871319]; MRPS5 (BioGRID) [PMID 31871319]; MRTO4 (BioGRID) [PMID 31871319]; MSN (BioGRID) [PMID 15659383]; MT-ATP6 (BioGRID) [PMID 31871319]; MT-CO2 (IntAct/BioGRID) [PMID 31980649]; MTARC1 (BioGRID) [PMID 31871319]; MTARC2 (BioGRID) [PMID 31871319]; MTCH2 (BioGRID) [PMID 32877691].
RHOA interacts with MTDH (BioGRID) [PMID 31871319]; MTG1 (BioGRID) [PMID 31871319]; MTMR1 (BioGRID) [PMID 31871319]; MTPAP (BioGRID) [PMID 31871319]; MTUS2 (BioGRID) [PMID 33961781]; MUC13 (BioGRID) [PMID 31871319]; MX2 (BioGRID) [PMID 31536960]; MYO18A (BioGRID) [PMID 31871319]; MYO19 (BioGRID) [PMID 31871319]; MYO1E (BioGRID) [PMID 31871319]; MYO6 (BioGRID) [PMID 31871319]; MYO9A (BioGRID) [PMID 31871319, 32203420]; MYO9B (IntAct/BioGRID) [PMID 15644318, 31871319]; MYOF (BioGRID) [PMID 31871319]; NAPA (BioGRID) [PMID 31871319]; NAXE (BioGRID) [PMID 26344197]; NBR1 (BioGRID) [PMID 33545068]; NCKAP1 (BioGRID) [PMID 31871319]; NCL (IntAct) [PMID 21281639]; NCLN (BioGRID) [PMID 31871319]; NDC1 (BioGRID) [PMID 31871319]; NDFIP2 (BioGRID) [PMID 31871319]; NDUFA10 (BioGRID) [PMID 31871319]; NDUFA13 (BioGRID) [PMID 31871319]; NDUFA5 (BioGRID) [PMID 31871319].